Disease: anterior segment dysgenesis 4
Species: Homo sapiens
Database: Rat Genome Database disease ontology annotations
Description: An anterior segment dysgenesis that has material basis in heterozygous mutation in the PITX2 gene on chromosome 4q25.
Identifier: DOID:0080609
Synonyms: ASGD4; IHGA; IRID 2; IRID2; iridogoniodysgenesis type 2; iris hypoplasia with early onset glaucoma, autosomal dominant
Parent terms: is a autosomal dominant disease; is a anterior segment dysgenesis; is a glaucoma; is a Tooth Abnormalities
Evidence codes: EXP inferred from experiment; IAGP association of genotype and phenotype

Genes annotated directly (1):
- PITX2 (paired like homeodomain 2): EXP from CTD PMID:10502778; IAGP from ClinVar; IAGP from OMIM; 11 more
